Panel: Congenital adrenal hyperplasia
Species: Homo sapiens
Database: PanelApp Australia gene panels (green: diagnostic grade; amber: borderline; red: low evidence)
Description: This panel contains genes associated with congenital adrenal hyperplasia. For a high suspicion of 21-hydroxylase deficiency CAH: request a specific assay of CYP21A2 gene which includes analysis of deletions, duplications, and gene conversions.
Parent terms: is a Endocrine disorders

Genes on the panel (6):
- CYP11B1 (cytochrome P450 family 11 subfamily B member 1): green, (biallelic; Adrenal hyperplasia, congenital, due to 11-beta-hydroxylase deficiency, MIM# 202010) PMID:8768848
- CYP17A1 (cytochrome P450 family 17 subfamily A member 1): green, (biallelic; 17-alpha-hydroxylase/17,20-lyase deficiency, MIM# 202110)
- CYP21A2 (cytochrome P450 family 21 subfamily A member 2): green, (biallelic; Adrenal hyperplasia, congenital, due to 21-hydroxylase deficiency, 201910; Hyperandrogenism, nonclassic type, due to 21-hydroxylase deficiency, 201910)
- HSD3B2 (hydroxy-delta-5-steroid dehydrogenase, 3 beta- and steroid delta-isomerase 2): green, (biallelic; Adrenal hyperplasia, congenital, due to 3-beta-hydroxysteroid dehydrogenase 2 deficiency, MIM# 201810) PMID:1363812 PMID:18252794
- POR (cytochrome p450 oxidoreductase): green, (biallelic; Antley-Bixler syndrome with genital anomalies and disordered steroidogenesis, MIM#201750; Disordered steroidogenesis due to cytochrome P450 oxidoreductase, MIM#) PMID:27068427
- STAR (steroidogenic acute regulatory protein): green, (biallelic; Lipoid adrenal hyperplasia (MIM#201710)) PMID:7892608 PMID:8634702
